Organism: Homo sapiens
Source: miEAA, NPInter mature

microRNAs (5):
hsa-miR-758-3p, hsa-miR-411-3p, hsa-miR-340-3p, hsa-miR-5590-3p, hsa-miR-142-3p

microRNA set: NFE2L3
